Organism: Homo sapiens
Source: Gene Ontology annotations
Aspect: cellular component
Evidence codes: IDA direct assay; IEA electronic annotation; TAS traceable author statement

Genes annotated directly (5):
- ELANE (elastase, neutrophil expressed): located in, TAS; IEA
- FUCA1 (alpha-L-fucosidase 1): located in, TAS; IEA
- FUCA2 (alpha-L-fucosidase 2): located in, TAS; IEA
- PRSS57 (serine protease 57): located in, IDA PMID:23904161; IEA
- PRTN3 (proteinase 3): located in, IDA PMID:18462208; TAS

Genes annotated directly: located in, TAS (85):
ACLY, ACTR10, ACTR2, ADA2, AGA, ANXA2, ARG1, ARHGAP45, ARSA, ARSB, AZU1, BPI, C3, C6orf120, CAP1, CCT2, CCT8, CPPED1, CREG1, CTSA, CTSC, CTSG, CYB5R3, DEFA1, DEFA3,
DNAJC3, DPP7, DSN1, DYNC1H1, FABP5, FAF2, FRK, FTL, GALNS, GCA, GDI2, GGH, GLA, GLB1, GM2A, GNS, GRN, GUSB, HEBP2, HEXB, HRNR, IMPDH1, IST1, LYZ, MAN2B1,
MAPK1, MNDA, MPO, NAPRT, NHLRC3, NPC2, ORM2, PA2G4, PADI2, PLAC8, PRDX6, PRKCD, PRSS2, PSMD1, PTGES2, PYCARD, PYGB, RETN, RNASE2, RNASE3, RNASET2, S100A7, SDCBP, SERPINA3, SERPINB3,
STK11IP, TOLLIP, TRAPPC1, TTR, TUBB, TUBB4B, TXNDC5, UNC13D, VAT1, VCP

GO term: azurophil granule lumen
The volume enclosed by the membrane of an azurophil granule, a primary lysosomal granule found in neutrophil granulocytes that contains a wide range of hydrolytic enzymes and is released into the extracellular fluid.
Identifier: GO:0035578
Synonyms: primary granule lumen
Parent terms: is a vacuolar lumen; is a secretory granule lumen; part of azurophil granule
